Organism: Homo sapiens
Source: Harmonizome dataset CTD Gene-Disease Associations
Set type: disease
Association: gene-disease associations by manual literature curation
Measurement: association by literature curation

Genes (9):
PRKAR1A, HTR4, PDE8B, CYP17A1, AVPR2, HSD3B2, POR, CYP21A2, AVPR1A

Set: Adrenal Hyperplasia, Congenital
Link: http://ctdbase.org/detail.go?type=disease&acc=MESH:D000312
